ARID5A (AT-rich interaction domain 5A)
Homo sapiens, ChEA3 tissue library, colon

Content: genes co-expressed with the factor in samples of this tissue

Co-expressed genes (300):
SBNO2, MAP3K8, SPOCK2, HAPLN3, STAT5A, TAMALIN, CTLA4, CYTIP, CD28, CEBPB, FERMT3, SMAP2, SLAMF1, TNFRSF4, DOK2, EHD1, BATF, CIMAP1B, IRF1, GMFG, FES, CD2, ELL, NRROS, CD5,
KLF2, ICOS, IFFO1, TMC8, RASSF5, PTPN7, JAK3, TMEM204, SLA, WIPF1, EMP3, TRAF1, TECPR1, CD6, LIMD2, GMIP, LYL1, STX11, DOK3, MSL3, PML, PNRC1, TSPYL2, DEDD2, UBE2L6,
TIGIT, PARVG, IL16, POU2F2, CD52, CLEC2B, NFKBIE, NCF4, CYBA, TSC22D3, ICAM1, PIM1, NLRP1, NLRC5, RGCC, CORO7, IFITM1, MYADM, RHBDF2, CD247, ACKR1, IFITM2, NFKB2, PBXIP1, SH2D1A,
ACAP1, NINJ1, TNFSF8, SNX20, PSMB9, LAG3, UBASH3A, CD3D, SEPTIN1, HCST, TCIRG1, LSP1, IRF9, CD27, ISG20, THEMIS2, SEMA4A, ARHGAP25, PLEKHF1, HSPA12B, RHOH, CPNE5, FOXP3, TRBV5-1, APOL3,
ALOX5AP, HCLS1, STING1, INPP5D, PRKCH, CTB-133G6.1, KCNAB2, TYMP, BACC1, ADAMTS10, CD7, SP140, SH3TC1, TFE3, IGFLR1, NFATC1, PITPNC1, SH2D2A, ARHGAP9, WAS, TRABD, IL3RA, MRTFA, TIPE2, PLD4,
PCED1B, MGAT1, TRBV6-5, GIMAP4, ARHGAP4, MAFB, UNC13D, IFITM3, TFEB, GLIPR2, USF1, TNFSF12, MAN2B1, IL2RB, CYTH1, SIPA1, SAMSN1, VAMP1, SOCS3, KCNA3, HSH2D, NNMT, CD180, CRIP2, USP20,
TAGAP, TSC22D4, RGS14, SH2D3C, C2CD4B, CD74, CNPY3, SYVN1, MAL, MYO1G, NR1H2, ADGRE5, CXCR4, PTPN6, IFI16, RNF122, CELF2, SIRPG, UBXN11, NFKBID, UBA7, CD14, PHF1, MEI1, GBP2,
RAMP2, LPXN, GATA3, RAC2, CYTH4, C1R, BANK1, C1orf162, EVL, RASAL3, CD40, PIK3R5, GRB2, NBEAL2, BCL3, ARHGDIB, DEF6, IPCEF1, SPI1, TEPSIN, GRAMD1A, CHST2, SELPLG, ADORA2A, ALOX5,
LMF2, GRAP2, PPP1R18, IRF7, SHISA5, CARINH, P2RX1, ITGB2, SUSD3, CSF2RB, C1QTNF1, TAP1, XXBAC-BPG246D15.9, PHF21A, EXOC3L2, RELB, ARHGEF1, GZMK, CCR1, CYRIA, IL10RA, AKNA, RUNX3, MEOX1, FLI1,
ELMO1, PLEKHG2, PSTPIP1, SH2B2, LST1, SHKBP1, TMC6, THBD, TRBV19, LY96, C11orf96, RELT, KLHDC7B, SELP, CD53, CD37, ARHGAP45, MED25, CXCR5, LAPTM5, CEACAM21, SRGN, ENTPD1, AIM2, STAT5B,
FXYD7, BCL2A1, TRBV7-2, SOCS1, NAGK, ZBP1, CMTM3, STAT2, FLT3LG, CD79B, GIMAP5, FCHSD1, TMEM175, ZSCAN18, WDR45, RCSD1, CYLD, S1PR1, R3HDM4, ADAMTSL4, GAPT, PTPRCAP, PARP10, RIN3, GPR25,
DENND3, RNF144B, GNG7, GUK1, ADPRH, GPSM3, RNF166, CCDC69, PER1, NFKBIA, TRBV18, LINGO3, MSRB1, TAGLN2, MOB3A, TRADD, HDAC7, LCP2, DNAJB2, NECAP2, RP11-61L23.2, TMIGD2, IL21R, PSMB8, ITPKB
